# BCR Signaling Pathway

Organism: Homo sapiens
Source: PathWhiz, Enrichment Map gene sets

Genes (34):
- BLNK (B cell linker)
- BTK (Bruton tyrosine kinase)
- CALM1 (calmodulin 1)
- CALM2 (calmodulin 2)
- CALM3 (calmodulin 3)
- CD79A (CD79a molecule)
- CD79B (CD79b molecule)
- ELK1 (ETS transcription factor ELK1)
- FOS (Fos proto-oncogene, AP-1 transcription factor subunit)
- GRB2 (growth factor receptor bound protein 2)
- HRAS (HRas proto-oncogene, GTPase)
- JUN (Jun proto-oncogene, AP-1 transcription factor subunit)
- LYN (LYN proto-oncogene, Src family tyrosine kinase)
- MAP2K1 (mitogen-activated protein kinase kinase 1)
- MAP3K1 (mitogen-activated protein kinase kinase kinase 1)
- MAPK3 (mitogen-activated protein kinase 3)
- MAPK8 (mitogen-activated protein kinase 8)
- NFATC1 (nuclear factor of activated T cells 1)
- NFATC2 (nuclear factor of activated T cells 2)
- NFATC3 (nuclear factor of activated T cells 3)
- NFATC4 (nuclear factor of activated T cells 4)
- ORAI1 (ORAI calcium release-activated calcium modulator 1)
- PLCG1 (phospholipase C gamma 1)
- PPP3CA (protein phosphatase 3 catalytic subunit alpha)
- PPP3CB (protein phosphatase 3 catalytic subunit beta)
- PPP3CC (protein phosphatase 3 catalytic subunit gamma)
- PRKCA (protein kinase C alpha)
- PRKCB (protein kinase C beta)
- RAC1 (Rac family small GTPase 1)
- RAF1 (Raf-1 proto-oncogene, serine/threonine kinase)
- SHC1 (SHC adaptor protein 1)
- SOS1 (SOS Ras/Rac guanine nucleotide exchange factor 1)
- SYK (spleen associated tyrosine kinase)
- VAV1 (vav guanine nucleotide exchange factor 1)

Identifier: PW070885
